# postnatal olfactory bulb interneuron migration

Organism: Rattus norvegicus
Source: Gene Ontology annotations
Aspect: biological process
Evidence codes: IMP mutant phenotype

The migration of olfactory bulb interneuron precursors in the cerebral cortex that occurs after birth.

Genes annotated directly (1):
- Fgfr1 (Fibroblast growth factor receptor 1): involved in, IMP PMID:20083104

Further genes annotated to more specific terms (2):
Robo1, Slit2

Identifier: GO:0021827
Parent terms: is a cerebral cortex tangential migration using cell-cell interactions; is a tangential migration from the subventricular zone to the olfactory bulb; part of olfactory bulb interneuron development
Child terms with annotated genes: chemorepulsion involved in postnatal olfactory bulb interneuron migration (2)
